Set: neuromast hair cell development (GO:0035675)
Species: Danio rerio
Database: FishEnrichr library GO Biological Process GeneRIF
Set type: genes linked to the term through PubMed papers that mention both

Genes (12):
- prnpa (prion protein a (Kanno blood group))
- emx2 (empty spiracles homeobox 2)
- kremen1 (kringle containing transmembrane protein 1)
- itga8 (integrin subunit alpha 8)
- pcdh15a (protocadherin-related 15a)
- smad5 (SMAD family member 5)
- tgfb1a (transforming growth factor, beta 1a)
- sox2 (SRY-box transcription factor 2)
- cdkn1bb (cyclin dependent kinase inhibitor 1Bb)
- msrb3 (methionine sulfoxide reductase B3)
- dre-mir-183 (microRNA 183)
- slc26a2 (solute carrier family 26 member 2)
